Parabrachial nucleus, medial division
Mus musculus (genes given as human orthologs), Harmonizome dataset Allen Brain Atlas Adult Mouse Brain Tissue Gene Expression Profiles

Set type: tissue
Association: gene-tissue associations by differential expression of gene across tissues
Measurement: gene expression by in situ hybridization

High expression (275):
FEN1, MAOA, TRIM36, EPB41L4A, SCGB3A1, SLC6A2, STBD1, FIGNL1, UPP2, PCGF5, SMAD9, PPEF1, CEP15, S100A13, HEATR5A, PLPP4, S100A9, CBFB, METTL16, PHF1, RAC3, SCRT2, UBE2U, PRR14L, AMIGO3,
SPACA3, NQO2, CREBRF, PTOV1, ITGA8, FBXL2, IL12A, RPGRIP1L, OVGP1, DBH, TECTA, MNX1, KLHL38, PPP2R2D, USP34, CYSRT1, RARS1, ASPSCR1, H2BW2, CERS1, CLDN23, DNTTIP1, CRYGN, RPS18, SEC23A,
UGT1A6, SPX, LARP4, HCFC1R1, KCNJ1, PIM2, NICN1, MRPL41, SYTL1, IRX4, RWDD1, ZCCHC4, ITIH4, LRRC24, FTO, LPCAT2, USP14, EIF1AX, TSPAN12, GMPPB, ACADL, CLCA4, LILRB4, ABT1, TUFM,
ZCCHC2, KLF14, RPS4Y1, DOCK11, PLXNA1, SCG5, TTC23L, IL2RA, ALG10, EDN1, ATXN10, MIEN1, TMCO6, SEM1, C6orf163, TNKS, SLC29A2, CDV3, ETF1, IFTAP, GNPNAT1, ARRB2, RNF113A, IFIT2, TENT4A,
C5orf15, MRPL33, CLEC12B, MTO1, AKTIP, TRIM23, SIMC1, EYA3, ENPP4, DPM2, MSANTD1, MMP13, CACYBP, TMEM117, RLIM, REG3A, PDCL3, SPSB2, PIEZO2, IGSF5, CFL2, TUFT1, RPL13A, CLK3, AKR1C3,
PANX1, PAPSS1, IDI1, NMNAT1, BTBD2, SLC9B2, WDR54, FCHSD1, LHFPL1, EEA1, ZNF274, CENPC, LOC101928991, USP9X, SQLE, HPSE, NAP1L5, LRSAM1, PTH, ADNP, C8orf82, PARD3B, LIPF, G3BP2, TXNL4A,
NSD2, SALL1, TMEM86B, SQSTM1, ETFBKMT, NME2, LTF, EDEM3, NFATC2, RRAGA, RPA2, MYO1E, NGFR, RHBDD3, MCAM, PMM1, PLS1, FGD1, DCAF15, TRIM38, OSGIN2, DRAP1, CFAP410, JAG2, SIX6,
COXFA4L2, TRIM14, FAABTP, APLN, FANCM, KCNK18, WTAP, CXXC4, GPI, GSDME, PCBD1, CETN2, MYBPHL, FYTTD1, PAIP2, FIRRM, NUB1, EHD4, SMARCAL1, TMX3, RAB33B, ZNF449, WDFY2, RPS20, CCDC14,
HSDL1, TMEM8B, PLAA, SLC35E3, RGS17, HINT3, PTP4A2, SCAMP1, AMN1, PPP3CC, FCHSD2, PRKAR1A, PEG3, C5orf63, LLGL1, TMEM151B, PRKAR2A, AGAP1, PCYT1A, METTL4, SEPTIN2, GZMH, GPR39, CAND1, NDUFC1,
STOX2, RPS8, AHCYL2, SP1, DTWD2, SCML4, SESN2, DTX3L, PRDX1, BCHE, TIMM9, SRP14, ALKBH6, RBMS3, SLC37A4, IKBIP, AIDA, NAGLU, CTCF, PLIN3, AP4E1, RBM17, CALCB, SERF2, RPS26,
TGFBR2, MAPT, POLR2M, OVOS2P, SCO1, SLC9D1, MPLKIP, SHISA5, FKBP11, GAL, COMMD9, PFKFB2, NXPH4, SYMPK, LARP4B, FDX1, SEPHS2, NEK7, RPAIN, TSEN15, GANC, CCDC177, P2RY13, SAFB2, DNAI2

Low expression (217):
TNFAIP2, STMND1, CD320, RFC4, KCNH6, NEMP1, CNGA1, IL34, ACOT8, SMYD1, TICAM1, KDM8, MPZL2, UQCRQ, POU4F3, MED7, CLDN19, BNIP2, REG3G, SPIC, CFB, FJX1, CLEC4G, MYOM3, BSPRY,
SLC35D4, TOR4A, CXCL13, TIMM22, SCUBE3, COL19A1, TAS2R40, LPAR5, TWF2, CHST9, VKORC1, OR1L6, C1QTNF9B, GMNC, PHF7, ZDHHC23, SLC14A2, SPMIP5, HK3, RMND1, RHOBTB2, MBL2, HLF, AP5M1, PLEK2,
CRIP1, CINP, WIPF1, CEP112, RNF2, GNGT1, TAF7L, CRABP2, CLDN6, CNOT8, SEC63, TNFSF18, WDR36, BPIFB4, ZNF616, EHD2, WDR86, AP4M1, LRR1, TMEM248, NXPH2, MID1, PARP9, SHMT1, ASB6,
DENND10, ANGPT2, SH3YL1, RNF167, PKP4, GPX8, TRIB3, WBP2NL, EXO5, RBBP8, PTPN7, GPATCH8, TMEM258, ACVR1C, HACD4, PRSS45P, MAML3, SH3BP5, AP5B1, ZC3H12B, MPZL3, SLC47A1, ZDHHC5, MCM6, UQCC6,
ISLR2, SLC25A32, DMBT1, TENT5D, LLGL2, FAM162B, SLC66A1, OR4C45, CIMAP1C, UNG, COLEC12, H4C16, CST11, BHLHE40, SLC44A4, SLC44A3, SVBP, CASP7, GIN1, ZNF786, NAA20, VANGL1, ARSK, TMEM38A, IFT56,
PKN2, RNF40, MTARC2, COA8, ILF2, HIVEP2, ANXA13, IL2RB, SNTA1, ZNF623, C9orf40, ARX, RNASE2, SLFN5, TIPE1, INMT, FGFBP3, XRCC4, ARPP19, XIRP1, PRSS41, A4GALT, ZNF865, HOXA7, HAO2,
CRYZ, TRIP13, ATP2B3, SYT5, DPT, OTUD6A, TMEM119, ALG9, C11orf24, LRRC40, IGFBP6, DIO2, TERB1, NDST1, ABI1, POMK, MIXL1, LIN9, TMPRSS11D, TMEM114, PSMB8, MRPS31, ZSCAN20, MKRN1, TMED6,
PEX11A, CTNND1, IFI35, COP1, FRZB, SLC6A6, GEMIN4, ALX1, ANKRD34A, TIMP1, AGMO, MMP14, CHIA, CYYR1, TLR6, OR51F2, TMEM79, PKD1L2, XRCC2, RIOK1, RNPS1, PLPP2, ZNF565, LMO7, PYGM,
HGFAC, C2, DEFB116, NARS2, USB1, TKTL2, TCTN2, PRPF40B, IGSF21, WNT5A, DERL2, VPS54, UCHL5, ZNF12, NPM3, GP6, FCGR2B
